# [2,2'-Bipyridine]-3,3'-dicarboxylic acid

Organism: Homo sapiens
Source: Probes & Drugs

Targets (4):
- KDM4E (lysine demethylase 4E): biochemical pActivity 4.4
- PTPN11 (protein tyrosine phosphatase non-receptor type 11): biochemical pActivity 4.9
- FFP: biochemical pActivity 4.1
- TDP1 (tyrosyl-DNA phosphodiesterase 1): biochemical pActivity 4.75
